ovary degeneration
Mus musculus, Mouse Genome Informatics, Mammalian Phenotype annotations of single-gene genotypes

a retrogressive impairment of function or destruction of one or both ovaries

Identifier: MP:0013236
Synonyms: ovarian degeneration
Parent terms: is a abnormal ovary morphology

Genes whose perturbation gives this phenotype (8):
- Gmnc (geminin coiled-coil domain containing): Gmnc<tm1.1Strc>/Gmnc<tm1.1Strc> PMID:26933123
- Terb1 (telomere repeat binding bouquet formation protein 1): Terb1<tm1a(KOMP)Mbp>/Terb1<tm1a(KOMP)Mbp> PMID:24413433
- Msh5 (mutS homolog 5): Msh5<tm1Rak>/Msh5<tm1Rak> PMID:9916805
- Brca2 (breast cancer 2, early onset): Brca2<tm1Cbl>/Brca2<tm1Cbl> PMID:9398843
- Nbn (nibrin): Nbn<tm1Xu>/Nbn<tm1Xu> PMID:11889050
- Taf4b (TATA-box binding protein associated factor 4b): Taf4b<tm1Rtj>/Taf4b<tm1Rtj> PMID:19684329
- Meiosin (meiosis initiator): Meiosin<em1Keish>/Meiosin<em1Keish> PMID:32032549
- Atm (ataxia telangiectasia mutated): Atm<tm1Bal>/Atm<tm1Bal> PMID:8843194
